Organism: Homo sapiens
Source: miEAA, NPInter mature

microRNAs (27):
- hsa-miR-1253
- hsa-miR-1264
- hsa-miR-127-3p
- hsa-miR-1305
- hsa-miR-146a-3p
- hsa-miR-146b-3p
- hsa-miR-183-3p
- hsa-miR-186-3p
- hsa-miR-23a-3p
- hsa-miR-3120-3p
- hsa-miR-3133
- hsa-miR-3148
- hsa-miR-3185
- hsa-miR-34a-3p
- hsa-miR-34c-3p
- hsa-miR-412-3p
- hsa-miR-4282
- hsa-miR-449a
- hsa-miR-449b-3p
- hsa-miR-452-3p
- hsa-miR-513a-3p
- hsa-miR-518a-3p
- hsa-miR-527
- hsa-miR-539-5p
- hsa-miR-570-3p
- hsa-miR-888-3p
- hsa-miR-936

microRNA set: HSPA1A
